# MP:0005293 impaired glucose tolerance

Organism: Mus musculus
Source: Enrichr library MGI Mammalian Phenotype 2017
Set type: genes associated with a phenotype

Genes (230):
Pomc, Gck, Adcyap1r1, Cyp11b1, Foxa1, Bbs5, Fbxo31, Socs2, Pfkm, Cacna1d, Sidt2, Aldh1b1, Rps6, Nampt, Osmr, Sox4, Aqp1, Ank2, Rbm4b, Ctdspl, Sesn2, Scn2b, Dpm2, Abcc8, Sirpa,
Gnas, Pycr1, Gipr, Clock, Zeb1, Col4a5, Slc6a2, Bad, Fstl1, Rgs10, Slc30a8, Cisd2, Col14a1, Nbr1, Cartpt, Cadps2, Rbm4, Prkaa2, Onecut1, Baiap2l1, Cyb5r4, Shh, Irs2, Becn2, Sec61a1,
Gys2, Kifap3, Glis3, Lcmt1, Crh, Eif2ak3, Herpud1, Sgms1, Depdc5, Fam3b, Slc17a5, Prdx3, Rarres2, Cep19, Rps6ka3, Pik3c2g, Ppard, Adipor2, Ffar3, Slc20a2, Gper1, Adipoq, Insl5, Mtmr3, Dgcr2,
Tcf7l2, a, Il6, Vipr1, Igfbp4, Pyy, Pbx1, Terf2ip, Prlr, Slc2a4, Scrib, Pla2g4a, Ide, Ahnak, Cyp7b1, Insr, Col5a3, Afmid, Gpx3, Nr1h4, Htr2c, Unc13a, Sqstm1, Irs1, THUMPD3-AS1,
Ceacam1, Gpr26, E2f1, Esr1, Ncoa3, Pkn3, Ffar2, Mc4r, Stxbp3, Slc19a2, Adgrf5, Fgf21, Ccar2, Rims2, Rgs7, Il1r1, Arfgef3, Prkab1, Pdx1, Lepr, Hnf4a, Rasgrf1, Nrxn1, Ptprn2, Cd38,
Pax6, Irs4, Wfs1, Noct, Cebpa, INS, Bmal1, Hipk3, Alx3, Fem1b, Bscl2, Ncoa5, Crebbp, Serp1, Akt2, Atp1a4, Foxo3, Chgb, Rbpjl, Trp53inp1, Cpe, Prkcd, Ip6k1, Cyp19a1, Adipor1,
Pparg, Pcsk1, Sh2b1, Crtc1, Sncb, Farsa, Pcsk2, Commd9, Neurog3, Glb1l2, Ppm1a, Oma1, CSHL1, Fkbp1b, Mgat4a, Hmga1, Ppp1r3c, Gucy2c, Il10rb, Cacna1e, Rfx6, Fzd3, Tgm2, Ptprn, Gsta4,
Pik3ca, Lep, Trib1, Rapgef3, Reg3a, Itpr1, Acadvl, Ldlr, Tulp3, Celf4, Prex2, Apoc4, Hmgn3, Fgl1, Bglap, Pdpk1, CCL13, Ap4e1, Gckr, Gem, Npy6r, Lpin1, Ildr2, Mafa, Nsd3,
Ddit3, Cspg4, Plin1, Abcg2, Mapkbp1, Lrp5, Adra1b, Ccdc80, Atm, Stx4a, Ppm1d, Rps6kb1, Kmt2b, Nnt, Cavin1, Thra, Npy1r, Tbc1d4, Kcnj11, Pkd2l2, Pcbd1, Lama5, Prkab2, Apoe, Ranbp2,
Cxcl14, Ift88, Sertad1, Hdc, Pam
